# Fused labia minora

Organism: Homo sapiens
Source: Human Phenotype Ontology gene annotations

Fusion of the labia minora as a result of labial adhesions resulting in vaginal obstruction.

Genes with this phenotype in their diseases (4):
- FGFR2 (fibroblast growth factor receptor 2): Antley-Bixler syndrome without genital anomalies or disordered steroidogenesis (OMIM:207410)
- POR (cytochrome p450 oxidoreductase): Antley-Bixler syndrome without genital anomalies or disordered steroidogenesis (OMIM:207410)
- ZFPM2 (zinc finger protein, FOG family member 2): 46,XY sex reversal 9 (OMIM:616067, 1/2)
- ATIC (5-aminoimidazole-4-carboxamide ribonucleotide formyltransferase/IMP cyclohydrolase): AICA-ribosiduria (ORPHA:250977, very frequent); AICA-ribosiduria (OMIM:608688, 1/1)

Identifier: HP:0000063
Synonyms: Fused inner lips
Parent terms: is a Abnormal labia minora morphology
